Organism: Homo sapiens
Source: miEAA, miRTarBase mature

microRNAs (71):
- hsa-miR-520c-3p
- hsa-miR-616-5p
- hsa-miR-106a-5p
- hsa-miR-764
- hsa-miR-4330
- hsa-miR-372-5p
- hsa-miR-640
- hsa-miR-6790-3p
- hsa-miR-7107-5p
- hsa-miR-4712-5p
- hsa-miR-6502-3p
- hsa-miR-93-5p
- hsa-miR-3115
- hsa-miR-106b-5p
- hsa-miR-6888-5p
- hsa-miR-4433a-3p
- hsa-miR-3934-5p
- hsa-miR-302d-3p
- hsa-miR-4786-5p
- hsa-miR-371b-5p
- hsa-miR-10b-3p
- hsa-miR-7703
- hsa-miR-4701-3p
- hsa-miR-1224-3p
- hsa-miR-372-3p
- hsa-miR-520g-3p
- hsa-miR-4683
- hsa-miR-193b-3p
- hsa-miR-20b-5p
- hsa-miR-6744-3p
- hsa-miR-508-5p
- hsa-miR-302b-3p
- hsa-miR-520e-3p
- hsa-miR-5186
- hsa-miR-770-5p
- hsa-miR-4772-3p
- hsa-miR-302c-3p
- hsa-miR-378a-5p
- hsa-miR-1234-3p
- hsa-miR-4284
- hsa-miR-519d-3p
- hsa-miR-20a-5p
- hsa-miR-371a-5p
- hsa-miR-4768-3p
- hsa-miR-526b-3p
- hsa-miR-4252
- hsa-miR-125a-3p
- hsa-miR-1307-3p
- hsa-miR-520a-3p
- hsa-miR-302e
- hsa-miR-4793-3p
- hsa-miR-4668-5p
- hsa-miR-520b-3p
- hsa-miR-4638-5p
- hsa-miR-4757-5p
- hsa-miR-17-5p
- hsa-miR-891b
- hsa-miR-6736-5p
- hsa-miR-1304-3p
- hsa-miR-1262
- hsa-miR-373-5p
- hsa-miR-302a-3p
- hsa-miR-6741-3p
- hsa-miR-6890-3p
- hsa-miR-6800-3p
- hsa-miR-373-3p
- hsa-miR-520d-3p
- hsa-miR-520h
- hsa-miR-3925-3p
- hsa-miR-3973
- hsa-miR-6821-3p

microRNA set: MELK
